Organism: Homo sapiens
Source: DSigDB
Evidence: approved drug, PubChem bioassay activity

Targets (9):
- AR (androgen receptor): Ratio Potency (uM) 0.0102642 uM; Potency 0.0141 uM; Potency 0.0213 uM; Ratio Potency (uM) 0.0230141 uM
- CFTR (CF transmembrane conductance regulator)
- ESR1 (estrogen receptor 1): Potency 3.7578 uM
- HIF1A (hypoxia inducible factor 1 subunit alpha): Potency 0.1995 uM
- IL1B (interleukin 1 beta)
- NFE2L2 (NFE2 like bZIP transcription factor 2): Potency 0.0291 uM; Potency 0.0731 uM; Potency 0.1636 uM; Potency 0.206 uM
- NFKB1 (nuclear factor kappa B subunit 1): Potency 0.0141 uM
- NR3C1 (nuclear receptor subfamily 3 group C member 1): IC50 0.026 uM; Ratio Potency (uM) 0.0393239 uM; Potency 0.0674 uM; Ratio Potency (uM) 0.0785828 uM
- SHBG (sex hormone binding globulin): Kd 0.63096 uM

Compound: hydrocortisone
